Disease: Fanconi renotubular syndrome 3
Species: Danio rerio
Database: Alliance of Genome Resources disease annotations
Description: A Fanconi syndrome that is characterized by characterized by rickets, impaired growth, glucosuria, generalized aminoaciduria, phosphaturia, metabolic acidosis, and low molecular weight proteinuria and that has material basis in heterozygous mutation in the EHHADH gene on chromosome 3q27.
Identifier: DOID:0080759
Synonyms: EHHADH-RELATED CONDITION; Fanconi syndrome 3; FRTS3
Parent terms: is a autosomal dominant disease; is a Fanconi syndrome
Evidence codes: IEA electronic annotation

Associated genes (1):
- ehhadh (enoyl-CoA hydratase and 3-hydroxyacyl CoA dehydrogenase): implicated via orthology, IEA based on EHHADH (Hsa)
